# telomere maintenance via recombination

Organism: Saccharomyces cerevisiae S288C
Source: Gene Ontology annotations
Aspect: biological process
Evidence codes: IBA biological aspect of ancestor; IEA electronic annotation; IGI genetic interaction; IMP mutant phenotype; IPI physical interaction

Any recombinational process that contributes to the maintenance of proper telomeric length.

Genes annotated directly (35):
- CGI121 (Cgi121p): involved in, IGI with RAD51 PMID:23390378; IGI with RAD50 PMID:23390378; IGI with TLC1 PMID:23390378; IMP PMID:25822194
- BUD32 (serine/threonine protein kinase BUD32): involved in, IGI with TLC1 PMID:23390378; IMP PMID:23390378
- KAE1 (tRNA N6-adenosine threonylcarbamoyltransferase): involved in, IGI with TLC1 PMID:23390378; IMP PMID:23390378
- RAD52 (recombinase RAD52): involved in, IMP PMID:11238918; IMP PMID:25822194
- NHP10 (Nhp10p): involved in, IGI with TLC1 PMID:23390378
- TLC1 (ncRNA): involved in, IMP PMID:23390378; IMP PMID:25822194
- YRF1-4 (Y' element ATP-dependent helicase protein 1 copy 4): involved in, IGI with TLC1 PMID:9837911; IEA
- TOP2 (DNA topoisomerase 2): involved in, IGI with TLC1 PMID:25430478
- RAD6 (E2 ubiquitin-conjugating protein RAD6): involved in, IGI with RAD51 PMID:23390378; IGI with TLC1 PMID:23390378
- YRF1-6 (Y' element ATP-dependent helicase protein 1 copy 6): involved in, IGI with TLC1 PMID:9837911; IEA
- YRF1-7 (Y' element ATP-dependent helicase protein 1 copy 7): involved in, IGI with TLC1 PMID:9837911; IEA
- PIF1 (DNA helicase PIF1): involved in, IGI with RAD51 PMID:23390378; IGI with RAD50 PMID:23390378; IGI with TLC1 PMID:23390378
- RAD51 (recombinase RAD51): involved in, IMP PMID:25822194
- SGS1 (ATP-dependent DNA helicase SGS1): involved in, IMP PMID:15994923; IGI with TOP3 PMID:16546998; IGI with TLC1 PMID:17550308; IMP PMID:17550308
- RAD57 (putative DNA-dependent ATPase RAD57): involved in, IMP PMID:11238918
- IES5 (Ies5p): involved in, IGI with TLC1 PMID:23390378
- IES3 (Ies3p): involved in, IGI with TLC1 PMID:23390378
- GON7 (chromatin DNA-binding EKC/KEOPS complex subunit GON7): involved in, IGI with TLC1 PMID:23390378
- TOP3 (DNA topoisomerase 3): involved in, IGI with SGS1 PMID:16546998
- YRF1-2 (Y' element ATP-dependent helicase protein 1 copy 2): involved in, IGI with TLC1 PMID:9837911; IEA
- RAD50 (MRX complex DNA-binding subunit): involved in, IMP PMID:11238918; IMP PMID:26896444; IBA; IEA
- YRF1-5 (Y' element ATP-dependent helicase protein 1 copy 5): involved in, IGI with TLC1 PMID:9837911; IEA
- INO80 (chromatin-remodeling ATPase INO80): involved in, IGI with TLC1 PMID:23390378
- YRF1-3 (Y' element ATP-dependent helicase protein 1 copy 3): involved in, IGI with TLC1 PMID:9837911; IEA
- RFA2 (Rfa2p): involved in, IPI with RFA1 PMID:2554144
- RFA3 (Rfa3p): involved in, IPI with RFA1 PMID:2554144
- MEC3 (Mec3p): involved in, IGI with TLC1 PMID:17202155
- RFA1 (replication factor A subunit protein RFA1): involved in, IGI with TLC1 PMID:17202155
- MEC1 (protein kinase MEC1): involved in, IGI with TLC1 PMID:17202155
- RAD59 (Rad59p): involved in, IMP PMID:11238918
- RAD54 (DNA-dependent ATPase RAD54): involved in, IMP PMID:11238918
- YRF1-1 (Y' element ATP-dependent helicase protein 1 copy 1): involved in, IGI with TLC1 PMID:9837911; IEA
- PCC1 (chromatin DNA-binding EKC/KEOPS complex subunit PCC1): involved in, IGI with TLC1 PMID:23390378
- IES4 (Ies4p): involved in, IGI with TLC1 PMID:23390378
- BRE1 (E3 ubiquitin-protein ligase BRE1): involved in, IGI with TLC1 PMID:23390378

Genes annotated directly: involved in, IEA (7):
YEL077C, YIL177C, YJL225C, YLL066C, YLL067C, YML133C, YRF1-8

Identifier: GO:0000722
Parent terms: is a telomere maintenance; is a mitotic recombination
